Relations of Homo sapiens DNAH5 in curated interaction databases, through Pathway Commons

DNAH5 interacts with ANLN (BioGRID) [PMID 31586073]; BICD2 (IntAct/BioGRID) [PMID 30021884]; BIRC3 (BioGRID) [PMID 30948266]; EIF4A2 (IntAct) [PMID 17353931]; H2AC12 (IntAct/BioGRID) [PMID 30021884]; H2AC4 (IntAct/BioGRID) [PMID 30021884]; H2AC8 (IntAct/BioGRID) [PMID 30021884]; H2BC21 (IntAct/BioGRID) [PMID 30021884]; H2BC9 (IntAct/BioGRID) [PMID 30021884]; H3-4 (IntAct/BioGRID) [PMID 30021884]; MTDH (BioGRID) [PMID 22199357]; PATL2 (IntAct/BioGRID) [PMID 30021884]; PLEC (IntAct/BioGRID) [PMID 30021884]; PRKN (BioGRID) [PMID 35256949]; PSMD14 (BioGRID) [PMID 30745168]; RPS27A (BioGRID) [PMID 30021884]; RRBP1 (IntAct/BioGRID) [PMID 30021884]; TAGLN (IntAct) [PMID 32774160]; TRIM28 (BioGRID) [PMID 29955894]; TUBA4A (BioGRID) [PMID 34079125]; UBA52 (IntAct/BioGRID) [PMID 30021884]; UBB (BioGRID) [PMID 30021884]; UBC (BioGRID) [PMID 30021884]; USP7 (BioGRID) [PMID 36243803].